# PMC8586648-Table1.docx-0-MAP2K1 MAP2K1

Organism: Homo sapiens
Source: Enrichr library Rummagene kinases
Set type: gene sets mined from supplementary tables of open-access papers
Resource: https://rummagene.com/

Genes (13):
- SOS1 (SOS Ras/Rac guanine nucleotide exchange factor 1)
- KRAS (KRas proto-oncogene, GTPase)
- BBS5 (Bardet-Biedl syndrome 5)
- BBS1 (Bardet-Biedl syndrome 1)
- BBS2 (Bardet-Biedl syndrome 2)
- SOX3 (SRY-box transcription factor 3)
- NRAS (NRAS proto-oncogene, GTPase)
- MAP2K2 (mitogen-activated protein kinase kinase 2)
- PREPL (prolyl endopeptidase like)
- BBS4 (Bardet-Biedl syndrome 4)
- MKKS (MKKS centrosomal shuttling protein)
- ARL6 (ARF like GTPase 6)
- RAF1 (Raf-1 proto-oncogene, serine/threonine kinase)

Study: PMC8586648
